Organism: Homo sapiens
Source: KEA3, STRING library
Content: functional partners from STRING

Associated proteins (793):
A1BG-AS1, ABCC11, ACACB, ACAD8, ACAT1, ACCS, ACCSL, ACKR1, ACTA1, ACTA2, ACTC1, ACTG2, ACTN1, ACTN2, ACTN3, ACTN4, ACVR2B, ACY3, ADAM33, ADCY8, ADRA1A, ADRA1B, ADRA1D, ADRA2A, ADRA2B,
ADRA2C, ADRB1, ADRB2, ADRB3, AGBL1, AGTPBP1, AIF1, AIF1L, AKAP7, AKR7A2, AKR7A3, AKT2, AMPD1, ANK2, ANKRD1, ANKRD2, ANKRD23, ANTXR1, ANTXR2, AOPEP, AQP4, ARAP1, ARF1, ARF3, ARF4,
ARF5, ARF6, ARHGAP40, ARL1, ARL10, ARL11, ARL13B, ARL14, ARL15, ARL16, ARL17A, ARL17B, ARL3, ARL4A, ARL4C, ARL4D, ARL5A, ARL5B, ARL5C, ARL6, ARL8A, ARL8B, ARL9, ARRDC1, ARRDC2,
ARRDC3, ARRDC4, ARRDC5, ASB10, ASB12, ASB14, ASB15, ASB4, ASB8, ASCC2, ASPA, ASPN, ATP2A1, ATP2A2, ATP2A3, ATP2B4, ATP2C1, ATP2C2, ATP6V1H, ATP9A, ATP9B, ATR, AXIN1, AXIN2, BAG3,
BMP2K, BRCA2, BTBD1, BTBD17, BTBD2, BTBD3, BTBD6, BUB1B-PAK6, CA2, CABP1, CABP2, CABP4, CABP5, CABP7, CACNA1C, CACNA1S, CACNB2, CACNB4, CACNG1, CALB1, CALB2, CALM1, CALM2, CALM3, CALML3,
CALML4, CALML5, CALML6, CALN1, CALR3, CAMKK1, CAMKK2, CAPN3, CAPN7, CASQ2, CAT, CAV3, CCM2L, CCNI, CDC25A, CDC25B, CDC25C, CDC42, CDC42BPA, CDC42BPG, CDC42EP2, CDC7, CDK5R1, CENPA, CERKL,
CETN1, CETN2, CETN3, CFL1, CFL2, CHAD, CHD7, CHD9, CHEK2, CHP1, CHP2, CHRND, CHRNE, CHRNG, CIB1, CIB2, CIB3, CIB4, CKM, CKMT2, CLHC1, CLTC, CLTCL1, CLXN, COL5A1,
COL5A3, COL6A6, COL8A1, COMMD1, COPS8, COQ10A, COX4I2, CPLANE2, CRLF1, CRTC1, CRYAB, CSDE1, CSNK1D, CSRP3, CSTF1, CTDNEP1, CTDP1, CTDSP1, CTDSP2, CTDSPL, CTDSPL2, CTNNB1, CTSZ, CYCS, CYP11B2,
DAZAP1, DDI2, DDX1, DDX17, DEF8, DENND2C, DFFB, DIRAS1, DIRAS2, DIRAS3, DMC1, DNAJC12, DNAJC27, DNAJC5, DNAJC5B, DOK5, DPP4, DPPA2, DRC8, DSTN, DTNA, DUSP15, DUSP26, DUSP28, DUSP29,
DYSF, ECM2, ECT2L, EDAR, EDIL3, EEF1G, EFCAB11, EFCAB13, EFCAB3, EFCAB6, EFCAB7, EFCAB8, EFCAB9, EHBP1, EHBP1L1, ELP1, EML1, ENAM, ENO3, ENTPD1, EPCAM, EPHA3, EPN3, EPS15, EPS15L1,
ERAS, EYA4, F10, FAM209A, FAP, FBP1, FBP2, FBXL4, FBXO11, FBXO16, FBXO24, FBXW10, FBXW10B, FBXW2, FBXW7, FBXW8, FBXW9, FHL1, FLNC, FOXS1, GAB1, GAK, GALNT12, GAPDH, GAPDHS,
GART, GATAD1, GATB, GEM, GLI2, GNA13, GORAB, GPD2, GPN2, GREM1, GRIA1, GRIA4, GRID1, GRIK2, GRIK5, GRIN1, GRIN2B, GRM4, GRM5, GTF2A1, GTF2E2, GUCA1A, GUCA1B, GUCA1C, GUCY2F,
GUF1, HAGHL, HHATL, HIC1, HM13, HMCN2, HMGCR, HNRNPR, HOMER2, HORMAD1, HORMAD2, HPCA, HPCAL1, HPCAL4, HRAS, HSF1, HSF2, HSF4, HSFX1, HSFX2, HSP90AA1, HSP90AB1, HSPB6, IFI27L2, IFI44L,
IGBP1, IGF2, IGFN1, ILK, INHBB, IQGAP2, IQGAP3, ITGA8, JPH1, JPH2, KCNAB1, KCNIP1, KCNIP2, KCNIP3, KCNIP4, KCNMB1, KCNQ1, KIF16B, KLHDC1, KLHL30, KLHL31, KLHL34, KLHL38, KLHL40, KLHL41,
KPRP, KPTN, KRAS, KREMEN2, KRT71, LAMA4, LDB3, LMOD3, LRGUK, LRP3, LRRC30, LRRTM2, LYPD1, MAGI3, MAP2K1, MAP2K2, MAP2K5, MAP3K1, MAP3K21, MAP3K3, MAP3K9, MAPK1, MAPK11, MAPK12, MAPK13,
MAPK14, MAPK15, MAPK3, MAPK4, MAPK6, MAPK7, MARCKS, MARK3, MB, MBL2, MEF2A, MEF2B, MEF2C, MEF2D, METTL21C, MINPP1, MLH1, MLH3, MMD, MMP28, MORC1, MPC2, MPRIP, MRAS, MSH2,
MSH6, MSTN, MT-CO1, MTRFR, MUS81, MUTYH, MYBPC1, MYBPC2, MYBPC3, MYBPH, MYF5, MYF6, MYH1, MYH10, MYH11, MYH13, MYH14, MYH15, MYH2, MYH3, MYH4, MYH6, MYH7, MYH7B, MYH8,
MYH9, MYL1, MYL10, MYL11, MYL12A, MYL12B, MYL2, MYL3, MYL4, MYL5, MYL6, MYL6B, MYL7, MYL9, MYLK, MYLK3, MYLK4, MYO18A, MYO18B, MYOD1, MYOG, MYOM1, MYOM2, MYOT, MYOZ1,
MYOZ2, MYOZ3, MYPN, NADK, NAV1, NCALD, NCKAP1L, NCKAP5, NCS1, NDC80, NDUFA9, NDUFB1, NEB, NEXN, NFAM1, NFKBIE, NKRF, NR3C1, NRAS, NTRK2, NTRK3, NUFIP2, NUP50, OBSCN, OCM,
OCM2, OLFML3, OPA1, OR1G1, OR3A2, PABPC1, PABPC3, PAK1, PAK2, PAK3, PAK4, PAK5, PDAP1, PDCD7, PDIK1L, PDLIM1, PDP1, PDP2, PDZD2, PERM1, PFKFB1, PFKFB3, PGLS, PHF11, PHKA1,
PHKA2, PIK3CA, PIK3R3, PKIG, PKMYT1, PLA2G12A, PLA2G2A, PLPP4, PLSCR1, PML, PMS1, PMS2, PNMA8B, POFUT1, POLD1, PPARG, PPDPFL, PPEF1, PPEF2, PPM1H, PPM1J, PPP1CA, PPP1CB, PPP1CC, PPP1R12A,
PPP1R12B, PPP1R12C, PPP1R14A, PPP1R14B, PPP1R27, PPP1R3A, PPP1R3D, PPP1R3G, PPP2CA, PPP2CB, PPP3CA, PPP3CB, PPP3CC, PPP3R1, PPP3R2, PPP4C, PPP5C, PPP5D1P, PPP6C, PPT2, PPTC7, PRDX1, PRDX2, PRDX3, PRDX4,
PRIM2, PRKACA, PRKACB, PRKACG, PRKAG2, PRKAG3, PRKCE, PRKN, PRR29, PRR32, PSMC3IP, PSMD3, PTEN, PTGFR, PTK7, PTPRK, PVALB, PYGM, RAB11A, RAB11B, RAB12, RAB14, RAB22A, RAB25, RAB2A,
RAB2B, RAB39A, RAB39B, RAB3D, RAB40B, RAB42, RAB4A, RAB4B, RAB8B, RABL2A, RABL2B, RABL3, RAC1, RAC2, RAC3, RAD1, RAD17, RAD50, RAD51C, RAD54B, RAD54L, RALA, RALB, RAP1A, RAP1B,
RAP2A, RAP2B, RAP2C, RASD1, RASD2, RASL10A, RASL10B, RASL11A, RASL11B, RASL12, RBM20, RCSD1, RCVRN, REM1, REM2, RERG, RERGL, RHBDL3, RHEB, RHEBL1, RHOA, RHOB, RHOBTB1, RHOBTB2, RHOBTB3,
RHOC, RHOD, RHOF, RHOG, RHOH, RHOJ, RHOQ, RHOT1, RHOT2, RHOU, RHOV, RIT1, RIT2, RND1, RND2, RND3, RNF17, RPL31, RPS6KA4, RRAD, RRAS, RRAS2, RSPO2, RSPO4, RTCB,
RTF2, RTRAF, RYR1, RYR2, SCARA3, SCGN, SCN4A, SCRN3, SFN, SGCD, SIGLEC1, SLC24A1, SLC24A5, SLC25A16, SLC25A4, SLC26A3, SLC2A10, SLC2A12, SLC2A13, SLC2A6, SLC2A8, SLC45A2, SLN, SMAD4, SMAD7,
SMARCA2, SMARCA4, SMC4, SMDT1, SND1, SNRPB2, SNTA1, SNTB1, SPAG6, SPATA21, SPO11, SPOP, SPOPL, SQSTM1, SRF, SRL, SRPK3, STAMBPL1, STK31, STX10, STX6, STX8, STYXL2, SWSAP1, SYN1,
SYN2, SYN3, SYNPO2, SYNPO2L, SYNRG, TCAP, TDRD1, TDRD15, TDRD5, TDRD6, TDRD7, TENM2, TENM3, TESC, TFCP2, TFCP2L1, TGFB1, TIMM50, TLR2, TLR4, TMEM255A, TMEM260, TMEM43, TMEM70, TMOD4,
TNFRSF6B, TNNC1, TNNC2, TNNI1, TNNI2, TNNI3, TNNT1, TNNT2, TNNT3, TP53, TPK1, TPM1, TPM2, TPM3, TPM4, TRAF7, TRDN, TRIM16L, TRIM21, TRIM23, TRIM35, TRIM39, TRIM54, TRIM58, TRIM63,
TRIM68, TRIM69, TRIM7, TRIM9, TRIP13, TRPC4, TSLIG3A, TSLIG3B, TSSK6, TTLL9, TTN, TUBA8, TUBD1, TXK, TXLNB, TXNIP, UBLCP1, UCP2, UCP3, UNC13A, UNC13B, UNC45B, USP32, VCL, VPS41,
VSNL1, VWA5B2, WDR86, XKR7, YIPF5, YIPF7, YWHAB, YWHAE, YWHAG, YWHAH, YWHAQ, YWHAZ, ZNF226, ZNF644, ZNF777, ZNF79, ZSCAN29, ZYX

Kinase: MYLK2 (myosin light chain kinase 2)
